oliceridine
Homo sapiens, DrugCentral

Targets (5):
- OPRL1 (opioid related nociceptin receptor 1): agonist; pEC50 7.4; gpcr
- OPRM1 (opioid receptor mu 1): agonist; mechanism of action; pKi 8.22; gpcr
- CACNA1C (calcium voltage-gated channel subunit alpha1 C): pIC50 4.44; ion channel
- SCN5A (sodium voltage-gated channel alpha subunit 5): pIC50 5.33; ion channel
- KCNH2 (potassium voltage-gated channel subfamily H member 2): pIC50 5.21; ion channel
